tooth agenesis
Xenopus laevis, Alliance of Genome Resources disease annotations

A tooth disease characterized by failure to develop one or more missing teeth.

Identifier: DOID:0050591
Synonyms: familial tooth agenesis; hypodontia; oligodontia; reduced number of teeth; selective tooth agenesis
Parent terms: is a Tooth Abnormalities
Child terms with annotated genes: ADULT syndrome (2); anodontia (33)
Evidence codes: IEA electronic annotation

Associated genes (17):
- eda.L (ectodysplasin A L homeolog): implicated via orthology, IEA based on EDA (Hsa)
- tspear.L (thrombospondin-type laminin G domain and EAR repeats L homeolog): implicated via orthology, IEA based on TSPEAR (Hsa)
- wnt10a.S (Wnt family member 10A S homeolog): implicated via orthology, IEA based on WNT10A (Hsa)
- lrp6.S (LDL receptor related protein 6 S homeolog): implicated via orthology, IEA based on LRP6 (Hsa)
- msx1.S (msh homeobox 1 S homeolog): implicated via orthology, IEA based on MSX1 (Hsa)
- wnt10b.S (Wnt family member 10B S homeolog): implicated via orthology, IEA based on WNT10B (Hsa)
- lrp6.L (LDL receptor related protein 6 L homeolog): implicated via orthology, IEA based on LRP6 (Hsa)
- tspear.S (thrombospondin-type laminin G domain and EAR repeats S homeolog): implicated via orthology, IEA based on TSPEAR (Hsa)
- msx1.L (msh homeobox 1 L homeolog): implicated via orthology, IEA based on MSX1 (Hsa)
- bmp4.S (bone morphogenetic protein 4 S homeolog): implicated via orthology, IEA based on BMP4 (Hsa)
- bmp2.S (bone morphogenetic protein 2 S homeolog): implicated via orthology, IEA based on BMP2 (Hsa)
- wnt10b.L (Wnt family member 10B L homeolog): implicated via orthology, IEA based on WNT10B (Hsa)
- wnt10a.L (Wnt family member 10A L homeolog): implicated via orthology, IEA based on WNT10A (Hsa)
- bmp2.L (bone morphogenetic protein 2 L homeolog): implicated via orthology, IEA based on BMP2 (Hsa)
- bmp4.L (bone morphogenetic protein 4 L homeolog): implicated via orthology, IEA based on BMP4 (Hsa)
- pax9.L (paired box 9 L homeolog): implicated via orthology, IEA based on PAX9 (Hsa)
- eda.S (ectodysplasin A S homeolog): implicated via orthology, IEA based on EDA (Hsa)

Further genes annotated to more specific terms (29):
dkk1.S, nfkbia.S, polr3gl.L, nfkbia.L, kdf1.S, shh.L, mmp9.S, edaradd.L, kdf1.L, edaradd.S, gli3.S, antxr1.S, shh.S, tp63.S, lef1.S, antxr1.L, mmp9.2.L, mmp9.2.S, mmp13.S, polr3a.L, tp63.L, pitx2.S, dkk1.L, pitx2.L, edar.L,
gli3.L, ikbkg.L, lef1.L, edar.S
